# SREBF2 (sterol regulatory element binding transcription factor 2) (part 1 of 8)

Organism: Homo sapiens
Source: GTRD 20.06
Method: at least one ChIP-seq meta-cluster of the factor in the promoter, -1000 to +100 bp from the transcription start site

Bound genes (20540):
5S_rRNA, 7SK, A1BG, A1BG-AS1, A2M, A2M-AS1, AAAS, AACS, AADAT, AAGAB, AAK1, AAMDC, AAMP, AANAT, AAR2, AARD, AARS1, AARS2, AARSD1, AASDH, AASDHPPT, AASS, AATBC, AATF, ABAT,
ABCA1, ABCA10, ABCA13, ABCA15P, ABCA17P, ABCA2, ABCA3, ABCA5, ABCA6, ABCA7, ABCB1, ABCB10, ABCB11, ABCB4, ABCB6, ABCB8, ABCB9, ABCC1, ABCC10, ABCC11, ABCC13, ABCC3, ABCC4, ABCC5, ABCC5-AS1,
ABCC8, ABCC9, ABCD1, ABCD1P2, ABCD2, ABCD3, ABCD4, ABCE1, ABCF1, ABCF2, ABCF3, ABCG1, ABCG2, ABCG4, ABHD1, ABHD10, ABHD11, ABHD12, ABHD13, ABHD14A, ABHD14A-ACY1, ABHD14B, ABHD15, ABHD16A, ABHD16B,
ABHD17A, ABHD17B, ABHD18, ABHD2, ABHD3, ABHD4, ABHD5, ABHD6, ABHD8, ABI1, ABI2, ABI3, ABITRAM, ABL1, ABL2, ABLIM2, ABLIM3, ABR, ABRACL, ABRAXAS1, ABT1, ABTB1, ABTB2, ABTB3, AC000035.1,
AC000067.1, AC000403.1, AC001226.1, AC002091.1, AC002094.4, AC002310.2, AC002310.4, AC002368.1, AC002456.1, AC002470.1, AC002480.2, AC002480.4, AC003070.1, AC003101.2, AC003102.1, AC003688.2, AC003986.1, AC003991.1, AC004156.1, AC004233.1, AC004233.2, AC004257.1, AC004263.1, AC004448.1, AC004528.1,
AC004528.2, AC004702.1, AC004771.3, AC004771.4, AC004803.1, AC004817.3, AC004825.2, AC004832.4, AC004839.2, AC004854.2, AC004882.2, AC004895.1, AC004908.2, AC005154.3, AC005224.1, AC005225.2, AC005229.4, AC005256.1, AC005280.1, AC005288.1, AC005329.2, AC005332.1, AC005332.4, AC005342.1, AC005379.1,
AC005486.1, AC005523.1, AC005540.1, AC005544.2, AC005562.1, AC005586.2, AC005597.1, AC005614.1, AC005618.2, AC005625.1, AC005632.3, AC005696.1, AC005736.2, AC005759.1, AC005776.2, AC005779.2, AC005785.1, AC005786.2, AC005845.1, AC005856.1, AC005920.1, AC006013.1, AC006026.3, AC006058.3, AC006115.1,
AC006116.9, AC006272.1, AC006449.6, AC006483.2, AC006487.2, AC006538.1, AC007029.1, AC007036.1, AC007193.1, AC007250.1, AC007283.1, AC007292.3, AC007349.1, AC007375.3, AC007384.1, AC007405.2, AC007405.3, AC007493.2, AC007563.2, AC007637.1, AC007656.2, AC007663.3, AC007686.3, AC007728.3, AC007834.1,
AC007881.2, AC007881.3, AC007923.4, AC007950.2, AC007991.2, AC008060.2, AC008060.4, AC008063.2, AC008115.1, AC008115.3, AC008280.3, AC008403.3, AC008443.4, AC008494.3, AC008543.5, AC008569.1, AC008572.1, AC008608.2, AC008622.2, AC008667.3, AC008667.4, AC008686.1, AC008734.2, AC008735.1, AC008735.2,
AC008735.4, AC008736.2, AC008738.1, AC008738.7, AC008750.5, AC008763.1, AC008764.6, AC008764.7, AC008799.2, AC008808.1, AC008825.1, AC008870.2, AC008897.2, AC009041.1, AC009041.4, AC009061.1, AC009063.1, AC009065.1, AC009065.3, AC009065.7, AC009086.2, AC009088.3, AC009093.2, AC009093.4, AC009093.6,
AC009097.3, AC009097.4, AC009102.2, AC009118.2, AC009126.1, AC009133.2, AC009133.3, AC009133.4, AC009139.2, AC009163.7, AC009309.1, AC009403.2, AC009487.1, AC009487.3, AC009495.3, AC009570.1, AC009630.2, AC009812.1, AC009955.3, AC009955.4, AC009961.1, AC010198.1, AC010223.1, AC010271.2, AC010319.3,
AC010336.1, AC010336.3, AC010422.2, AC010451.1, AC010487.3, AC010504.1, AC010525.1, AC010542.4, AC010542.5, AC010618.2, AC010654.1, AC010719.1, AC010735.2, AC010761.2, AC010761.5, AC010761.6, AC010907.1, AC010913.1, AC010969.1, AC010973.2, AC010980.1, AC010997.2, AC010997.3, AC011445.1, AC011445.2,
AC011455.1, AC011461.1, AC011466.1, AC011466.3, AC011468.5, AC011474.2, AC011479.3, AC011481.1, AC011484.1, AC011495.3, AC011498.1, AC011498.3, AC011498.6, AC011524.1, AC011603.3, AC011676.4, AC011731.1, AC011815.1, AC011815.2, AC012065.1, AC012150.1, AC012306.2, AC012313.7, AC012313.9, AC012322.1,
AC012358.3, AC012363.1, AC012368.1, AC012456.2, AC012485.1, AC012508.2, AC012531.1, AC012615.1, AC012640.3, AC013394.1, AC013451.2, AC013565.3, AC013731.1, AC013762.1, AC015712.1, AC015726.2, AC015795.1, AC015802.4, AC015802.5, AC015818.2, AC015819.1, AC015819.2, AC015849.2, AC015853.2, AC015871.4,
AC015911.2, AC015912.1, AC015912.3, AC016027.1, AC016257.1, AC016396.2, AC016405.2, AC016526.4, AC016590.1, AC016737.2, AC016738.1, AC016745.2, AC016773.1, AC016831.1, AC016876.3, AC017002.1, AC017083.1, AC017100.1, AC017116.1, AC018358.1, AC018529.1, AC018552.3, AC018553.1, AC018553.2, AC018558.1,
AC018558.2, AC018638.6, AC018653.1, AC018653.3, AC018680.1, AC018730.1, AC018731.1, AC018755.1, AC018766.1, AC018926.2, AC019103.1, AC019131.1, AC019254.1, AC019254.2, AC020558.1, AC020558.2, AC020659.2, AC020765.2, AC020900.1, AC020907.4, AC020910.5, AC020922.4, AC020928.2, AC020978.4, AC021016.3,
AC021087.4, AC021134.1, AC021188.1, AC021242.3, AC021491.1, AC021534.1, AC021549.1, AC022007.1, AC022098.2, AC022098.4, AC022113.1, AC022144.1, AC022146.2, AC022154.1, AC022167.2, AC022182.1, AC022188.1, AC022364.1, AC022447.3, AC022509.3, AC022509.4, AC022613.2, AC022706.1, AC022784.3, AC022784.6,
AC022915.3, AC022916.1, AC023128.1, AC023389.1, AC023509.3, AC023790.2, AC023813.1, AC024267.6, AC024560.1, AC024575.1, AC024651.2, AC025187.1, AC025262.1, AC025283.2, AC025287.2, AC025580.3, AC025766.1, AC026124.2, AC026191.1, AC026202.2, AC026333.3, AC026336.3, AC026401.1, AC026401.2, AC026458.2,
AC026461.3, AC026470.2, AC026470.3, AC026471.1, AC026471.3, AC026471.4, AC026471.5, AC026691.1, AC026740.1, AC026770.1, AC026803.2, AC027031.2, AC027088.1, AC027243.1, AC027243.2, AC027290.1, AC027307.1, AC027449.1, AC027601.3, AC027601.4, AC027644.3, AC027682.2, AC027682.3, AC027682.4, AC027682.5,
AC027682.6, AC034102.3, AC034102.6, AC034206.1, AC034229.2, AC034229.3, AC040174.1, AC040914.1, AC040934.1, AC040977.1, AC044849.1, AC048341.2, AC051619.8, AC051649.1, AC053503.5, AC055811.3, AC061961.1, AC063977.6, AC064801.1, AC064805.1, AC064834.1, AC064836.3, AC067750.1, AC067817.2, AC067930.1,
AC067930.3, AC067960.1, AC068014.1, AC068025.1, AC068205.1, AC068205.2, AC068418.1, AC068473.5, AC068492.1, AC068580.1, AC068594.1, AC068724.1, AC068790.6, AC068831.6, AC068898.2, AC069148.1, AC069185.1, AC069209.1, AC069213.1, AC069285.2, AC073050.1, AC073263.2, AC073314.1, AC073342.2, AC073389.1,
AC073508.3, AC073517.1, AC073610.2, AC073842.2, AC073896.4, AC073957.2, AC074032.1, AC074044.1, AC074050.2, AC074099.1, AC074135.1, AC074138.1, AC074212.1, AC074327.1, AC078802.1, AC078846.1, AC078909.1, AC078929.1, AC079015.1, AC079174.1, AC079305.1, AC079305.3, AC079313.2, AC079336.1, AC079447.1,
AC079610.1, AC079766.1, AC079790.1, AC079834.2, AC079949.1, AC079949.2, AC080013.5, AC080188.1, AC083836.1, AC083841.2, AC083843.2, AC083862.2, AC083880.1, AC083900.1, AC084018.1, AC084036.1, AC084082.1, AC084125.1, AC084125.3, AC084125.4, AC084398.2, AC084809.1, AC084864.1, AC084876.1, AC087164.1,
AC087190.2, AC087239.1, AC087276.2, AC087289.2, AC087386.1, AC087388.1, AC087521.3, AC087623.2, AC087741.1, AC087752.3, AC090115.1, AC090358.1, AC090360.1, AC090409.1, AC090515.5, AC090527.3, AC090559.2, AC090607.5, AC090617.1, AC090630.1, AC090826.2, AC090844.2, AC090912.1, AC090922.1, AC090948.2,
AC090970.2, AC090983.1, AC091133.3, AC091153.2, AC091212.1, AC091271.1, AC091493.1, AC091564.2, AC091588.1, AC091729.2, AC091951.2, AC091965.1, AC092067.1, AC092068.1, AC092117.1, AC092118.2, AC092119.3, AC092120.1, AC092127.1, AC092143.2, AC092279.1, AC092295.1, AC092336.1, AC092447.4, AC092468.1,
AC092535.4, AC092634.4, AC092667.1, AC092675.2, AC092720.1, AC092807.3, AC092944.1, AC093010.2, AC093152.1, AC093249.2, AC093424.1, AC093459.1, AC093484.2, AC093503.1, AC093512.1, AC093620.1, AC093627.7, AC093677.2, AC093702.1, AC093734.1, AC093904.1, AC096536.2, AC096649.1, AC096711.2, AC096920.1,
AC097372.2, AC097639.1, AC097724.1, AC098614.1, AC098828.2, AC098850.2, AC098934.4, AC099343.2, AC099508.1, AC099524.1, AC099541.1, AC099567.1, AC099681.2, AC099684.3, AC099786.3, AC100775.1, AC100778.2, AC100778.3, AC100791.3, AC100793.2, AC100830.2, AC100830.3, AC100835.1, AC100861.2, AC103702.1,
AC103724.3, AC104002.3, AC104123.1, AC104129.1, AC104187.1, AC104365.3, AC104389.5, AC104472.1, AC104506.1, AC104564.2, AC104564.3, AC104564.4, AC104662.2, AC104695.3, AC104695.4, AC104758.2, AC104794.4, AC104985.1, AC105020.6, AC105105.1, AC105137.2, AC105219.2, AC105935.1, AC106028.2, AC106028.4,
AC106739.1, AC106744.1, AC106782.5, AC106789.1, AC106795.3, AC106820.4, AC106886.3, AC107068.1, AC107373.2, AC108002.1, AC108102.1, AC108134.2, AC108142.1, AC108488.1, AC108693.2, AC108863.2, AC108865.1, AC109309.1, AC109349.1, AC109460.1, AC109460.4, AC109462.2, AC109462.3, AC109471.1, AC109597.2,
AC110285.5, AC110285.6, AC110769.1, AC110769.2, AC111170.1, AC111194.1, AC112176.1, AC112219.2, AC112220.2, AC112236.2, AC112721.2, AC112907.1, AC112907.3, AC113189.1, AC113194.1, AC113398.2, AC114271.1, AC114488.3, AC114489.1, AC114730.2, AC114760.2, AC114956.1, AC114956.3, AC115102.1, AC116021.1,
AC116025.2, AC116036.2, AC117386.2, AC117394.2, AC118553.1, AC118755.2, AC118758.3, AC119396.1, AC119427.1, AC120024.1, AC120498.10, AC120498.2, AC120498.9, AC121338.1, AC121338.2, AC121757.1, AC123595.1, AC123595.2, AC123912.1, AC123912.2, AC124283.1, AC124283.3, AC124944.1, AC125494.1, AC126175.2,
AC126177.3, AC126763.1, AC126768.1, AC126768.2, AC126773.6, AC127002.2, AC127024.2, AC127024.3, AC127496.2, AC127496.6, AC127521.1, AC127522.1, AC128687.2, AC128709.1, AC130343.2, AC130371.1, AC131157.1, AC131235.3, AC131934.1, AC132872.1, AC132872.2, AC132872.3, AC132938.1, AC133540.1, AC133550.3,
AC133552.5, AC133919.1, AC133919.2, AC134043.2, AC134312.1, AC134312.3, AC134312.6, AC134349.1, AC134682.1, AC134772.1, AC135048.2, AC135048.3, AC135050.3, AC135050.5, AC135178.4, AC135279.4, AC135782.3, AC136475.5, AC136475.7, AC137590.2, AC137630.3, AC137735.1, AC137834.2, AC138028.6, AC138207.4,
AC138230.1, AC138466.1, AC138466.3, AC138512.1, AC138904.3, AC138932.2, AC138932.5, AC139149.1, AC139493.2, AC139530.1, AC140725.1, AC142086.1, AC142472.1, AC144831.1, AC145124.1, AC145207.1, AC145207.7, AC145285.3, AC145285.6, AC147067.1, AC147651.3, AC211433.2, AC211476.2, AC231533.1, AC233280.1,
AC233992.3, AC239799.1, AC239800.2, AC242426.2, AC242426.3, AC243547.2, AC243571.2, AC243585.2, AC243773.1, AC243829.1, AC243965.2, AC244034.2, AC244453.2, AC244517.11, AC244517.4, AC244517.7, AC245014.1, AC245014.3, AC245052.1, AC245060.2, AC246785.3, AC254562.2, AC254629.1, ACAA1, ACAA2,
ACACA, ACACB, ACAD10, ACAD11, ACAD8, ACAD9, ACADL, ACADM, ACADS, ACADSB, ACADVL, ACAN, ACAP1, ACAP2, ACAP3, ACAT1, ACAT2, ACBD3, ACBD4, ACBD5, ACBD7, ACCS, ACD, ACE, ACER2,
ACER3, ACHE, ACIN1, ACKR2, ACLY, ACO1, ACO2, ACOD1, ACOT1, ACOT11, ACOT12, ACOT13, ACOT2, ACOT4, ACOT7, ACOT8, ACOT9, ACOX1, ACOX2, ACOX3, ACOXL, ACP1, ACP2, ACP3, ACP4,
ACP5, ACP6, ACP7, ACRBP, ACSBG1, ACSBG2, ACSF2, ACSF3, ACSL1, ACSL3, ACSL4, ACSL5, ACSL6, ACSM1, ACSS1, ACSS2, ACSS3, ACTA1, ACTA2, ACTB, ACTBP14, ACTG1, ACTG1P14, ACTG1P25, ACTL10,
ACTL6A, ACTL6B, ACTMAP, ACTN1, ACTN1-DT, ACTN3, ACTN4, ACTR10, ACTR1B, ACTR2, ACTR3, ACTR3B, ACTR3C, ACTR5, ACTR6, ACTR8, ACVR1, ACVR1C, ACVR2A, ACVR2B, ACVRL1, ACY1, ACY3, ACYP1, ACYP2,
AD000671.3, ADA, ADA2, ADAD1, ADAD2, ADAD2-AS1, ADAM10, ADAM11, ADAM12, ADAM15, ADAM17, ADAM19, ADAM22, ADAM23, ADAM28, ADAM30, ADAM32, ADAM33, ADAM3A, ADAM6, ADAM8, ADAM9, ADAMDEC1, ADAMTS1, ADAMTS10,
ADAMTS12, ADAMTS13, ADAMTS14, ADAMTS15, ADAMTS16, ADAMTS16-DT, ADAMTS17, ADAMTS18, ADAMTS19, ADAMTS20, ADAMTS3, ADAMTS6, ADAMTS7, ADAMTS7P1, ADAMTS7P3, ADAMTS9, ADAMTSL1, ADAMTSL3, ADAMTSL4, ADAMTSL4-AS2, ADAMTSL5, ADAP1, ADAP2, ADAR, ADARB1,
ADARB2, ADAT1, ADAT2, ADAT3, ADCK1, ADCK2, ADCK5, ADCY1, ADCY10P1, ADCY2, ADCY3, ADCY4, ADCY6, ADCY6-DT, ADCY7, ADCY8, ADCYAP1, ADCYAP1R1, ADD1, ADD2, ADD3, ADD3-AS1, ADGB, ADGB-DT, ADGRA2,
ADGRA3P1, ADGRB1, ADGRB2, ADGRB3, ADGRD1, ADGRE3, ADGRE5, ADGRF3, ADGRG1, ADGRG2, ADGRG3, ADGRG4, ADGRG5, ADGRG6, ADGRL1, ADGRL1-AS1, ADGRL3, ADGRL4, ADGRV1, ADH5, ADHFE1, ADI1, ADIPOR1, ADIPOR2, ADIRF,
ADISSP, ADK, ADM, ADM2, ADM5, ADNP, ADNP-AS1, ADNP2, ADO, ADORA1, ADORA2A, ADORA2B, ADPGK, ADPRH, ADPRM, ADPRS, ADRA1A, ADRA1B, ADRA2A, ADRA2B, ADRB1, ADRM1, ADSL, ADSS1, ADSS2,
ADTRP, AEBP1, AEBP2, AEN, AF067845.5, AF106564.1, AF111167.1, AF127936.1, AF129075.2, AF129408.1, AF186192.1, AF186192.3, AF213884.3, AFAP1L1, AFAP1L2, AFDN, AFF1, AFF2, AFF3, AFF4, AFF4-DT, AFG1L, AFG2A, AFG2B, AFG3L1P,
AFG3L2, AFMID, AFTPH, AGA, AGAP1, AGAP12P, AGAP2, AGAP3, AGAP5, AGBL3, AGBL4, AGBL5, AGBL5-AS1, AGFG2, AGGF1, AGK, AGK-DT, AGL, AGMO, AGO1, AGO2, AGO3, AGO4, AGPAT1, AGPAT2,
AGPAT3, AGPAT4, AGPAT5, AGPS, AGPS-DT, AGRN, AGRP, AGTPBP1, AGTR1, AGTRAP, AHCTF1, AHCY, AHCYL1, AHCYL2, AHCYP4, AHDC1, AHI1, AHI1-DT, AHNAK, AHNAK2, AHRR, AHSA1, AHSA2P, AIDA, AIF1,
AIF1L, AIFM3, AIG1, AIM2, AIMP1, AIMP2, AIP, AIRE, AIRIM, AJ003147.1, AJ003147.2, AJ239328.1, AJUBA, AK1, AK2, AK4, AK5, AK6, AK7, AK8, AK9, AKAIN1, AKAP1, AKAP1-DT, AKAP10,
AKAP11, AKAP12, AKAP13, AKAP17A, AKAP19, AKAP2, AKAP3, AKAP5, AKAP7, AKAP8, AKAP8L, AKAP9, AKIP1, AKIRIN1, AKIRIN2, AKNA, AKNAD1, AKR1A1, AKR1B1, AKR1D1, AKR1E2, AKR7A2, AKT1, AKT1S1, AKT2,
AKT3, AKTIP, AL008635.1, AL008718.2, AL020996.1, AL020997.2, AL021026.1, AL021578.1, AL021878.2, AL022157.1, AL022313.2, AL022322.1, AL022328.3, AL023803.3, AL023806.1, AL023881.1, AL031186.1, AL031432.3, AL031587.2, AL031593.1, AL031665.2, AL031709.1, AL031710.2, AL031714.1, AL031733.2,
AL031848.1, AL031848.2, AL033528.2, AL035250.2, AL035404.2, AL035420.3, AL035425.2, AL035701.1, AL049597.2, AL049775.3, AL049780.2, AL049796.1, AL049870.3, AL049874.3, AL078587.1, AL080276.2, AL109614.1, AL109811.4, AL109837.2, AL109945.1, AL117332.1, AL117348.1, AL117379.1, AL118522.1, AL118558.3,
AL121578.3, AL121672.1, AL121761.1, AL121820.2, AL121890.3, AL121906.1, AL121944.1, AL121985.1, AL132642.1, AL132857.1, AL133255.1, AL133268.3, AL133330.1, AL133343.1, AL133387.1, AL133492.1, AL133499.1, AL133551.1, AL135905.1, AL135960.1, AL136131.3, AL136172.1, AL136301.1, AL136307.1, AL136309.4,
AL136360.2, AL136982.7, AL137009.1, AL137026.1, AL137060.3, AL137078.1, AL137802.2, AL137856.1, AL138762.1, AL138831.1, AL138831.2, AL138885.2, AL138895.1, AL138918.1, AL138966.2, AL138995.1, AL139035.1, AL139099.4, AL139123.1, AL139246.5, AL139286.2, AL139287.1, AL139288.1, AL139384.2, AL139412.1,
AL139420.2, AL139424.1, AL157400.5, AL157813.1, AL157904.1, AL158152.2, AL158211.3, AL158817.1, AL158835.2, AL160006.1, AL160313.1, AL160411.1, AL161645.1, AL161668.2, AL161669.3, AL161729.1, AL161729.2, AL161756.1, AL161772.1, AL161785.3, AL161937.1, AL162231.2, AL162274.1, AL162274.2, AL162311.3,
AL162386.2, AL162412.1, AL162497.1, AL162713.1, AL162727.1, AL163974.1, AL353593.1, AL353622.2, AL353708.1, AL353708.3, AL353732.1, AL353771.1, AL353801.1, AL353801.3, AL353803.2, AL353803.5, AL354707.1, AL354811.1, AL354824.1, AL354919.2, AL355001.2, AL355297.2, AL355303.1, AL355306.2, AL355310.3,
AL355490.2, AL355803.1, AL356414.1, AL356441.1, AL356488.2, AL356652.1, AL356740.3, AL357033.3, AL357054.3, AL357314.1, AL357673.2, AL358472.4, AL358473.1, AL358933.1, AL359182.1, AL359232.1, AL359237.1, AL359317.1, AL359397.1, AL359636.1, AL359710.1, AL359711.2, AL359764.1, AL359851.1, AL359878.1,
AL359915.1, AL359979.1, AL360012.1, AL360182.2, AL360268.1, AL360270.3, AL365295.1, AL365330.1, AL365356.1, AL365436.2, AL390294.1, AL390760.1, AL390816.2, AL390860.1, AL390866.1, AL390961.1, AL391069.3, AL391262.1, AL392046.1, AL392172.1, AL442125.2, AL442128.2, AL445237.1, AL445248.1, AL445288.1,
AL445645.1, AL445685.1, AL449266.1, AL449423.1, AL450306.1, AL450344.3, AL450468.1, AL450468.2, AL450990.1, AL450992.1, AL451007.2, AL451042.1, AL451069.2, AL451085.1, AL499627.1, AL500522.1, AL512380.2, AL512598.1, AL512604.3, AL512625.2, AL513190.1, AL513211.1, AL513320.1, AL513327.1, AL583722.1,
AL589739.1, AL589765.4, AL589843.1, AL590068.1, AL590235.1, AL590378.1, AL590438.1, AL590666.3, AL590714.1, AL590787.1, AL590822.1, AL591623.1, AL591643.1, AL591845.1, AL592166.1, AL592295.4, AL592424.1, AL592464.1, AL592464.2, AL592494.2, AL596087.3, AL596094.1, AL606468.1, AL627171.1, AL645608.1,
AL645608.8, AL645924.1, AL645939.4, AL645941.1, AL645941.3, AL662844.4, AL662884.1, AL663074.1, AL669970.1, AL669970.2, AL672277.1, AL691403.2, AL691432.2, AL691459.1, AL713866.1, AL731577.2, AL732314.6, AL807752.2, AL807752.3, ALAD, ALAS1, ALCAM, ALDH16A1, ALDH18A1, ALDH1A1,
ALDH1A2, ALDH1A3, ALDH1A3-AS1, ALDH1B1, ALDH1L1, ALDH1L1-AS1, ALDH1L2, ALDH2, ALDH3A1, ALDH3A2, ALDH3B1, ALDH3B2, ALDH4A1, ALDH6A1, ALDH7A1, ALDH9A1, ALDOA, ALDOC, ALG1, ALG10, ALG10B, ALG11, ALG12, ALG13, ALG14,
ALG1L2, ALG1L9P, ALG2, ALG3, ALG5, ALG6, ALG8, ALG9, ALK, ALKAL1, ALKAL2, ALKBH1, ALKBH2, ALKBH3, ALKBH3-AS1, ALKBH4, ALKBH5, ALKBH6, ALKBH7, ALKBH8, ALMS1, ALOX12, ALOX12B, ALOX5, ALOX5AP,
ALOXE3, ALPK1, ALPK2, ALPL, ALPP, ALS2, ALS2CL, ALX1, ALYREF, AMACR, AMANZI, AMBRA1, AMD1, AMDHD1, AMDHD2, AMER1, AMER3, AMFR, AMIGO1, AMIGO2, AMIGO3, AMMECR1, AMMECR1L, AMN, AMN1,
AMN1-AS1, AMOT, AMOTL1, AMOTL2, AMPD2, AMPD3, AMT, AMZ1, AMZ2, AMZ2P1, ANAPC1, ANAPC10, ANAPC11, ANAPC13, ANAPC15, ANAPC16, ANAPC2, ANAPC4, ANAPC5, ANAPC7, ANG, ANGEL1, ANGEL2, ANGPTL2, ANGPTL4,
ANGPTL6, ANGPTL8, ANK1, ANK2, ANK3, ANKAR, ANKDD1A, ANKEF1, ANKFY1, ANKH, ANKHD1, ANKHD1-DT, ANKHD1-EIF4EBP3, ANKIB1, ANKK1, ANKLE1, ANKLE2, ANKMY1, ANKMY2, ANKRA2, ANKRD1, ANKRD10, ANKRD11, ANKRD11-AS2, ANKRD11-DT,
ANKRD12, ANKRD13A, ANKRD13B, ANKRD13C, ANKRD13C-DT, ANKRD13D, ANKRD16, ANKRD17, ANKRD17-DT, ANKRD18B, ANKRD19P, ANKRD20A11P, ANKRD20A3P, ANKRD20A5P, ANKRD22, ANKRD23, ANKRD24, ANKRD26, ANKRD26P3, ANKRD27, ANKRD28, ANKRD29, ANKRD30A, ANKRD30B, ANKRD30BL,
ANKRD31, ANKRD33, ANKRD33B, ANKRD33BP1, ANKRD34A, ANKRD34C-AS1, ANKRD35, ANKRD36, ANKRD36B, ANKRD36BP2, ANKRD36C, ANKRD37, ANKRD39, ANKRD40, ANKRD42, ANKRD42-DT, ANKRD44, ANKRD45, ANKRD46, ANKRD49, ANKRD50, ANKRD52, ANKRD53, ANKRD54, ANKRD6,
ANKRD60, ANKRD62, ANKRD9, ANKS1A, ANKS1B, ANKS3, ANKS6, ANKUB1, ANKZF1, ANLN, ANO1, ANO10, ANO2, ANO4, ANO6, ANO7, ANO8, ANO9, ANOS1, ANP32A, ANP32B, ANP32BP1, ANP32E, ANPEP, ANTKMT,
ANTXR1, ANTXR2, ANXA11, ANXA2, ANXA2R-AS1, ANXA3, ANXA4, ANXA5, ANXA6, AOAH-IT1, AOC1, AOPEP, AP000254.2, AP000347.2, AP000350.5, AP000355.1, AP000547.3, AP000640.1, AP000692.2, AP000697.1, AP000721.2, AP000757.2, AP000769.2, AP000781.1, AP000892.1,
AP000894.3, AP000894.4, AP000911.1, AP000936.1, AP001029.1, AP001046.1, AP001062.1, AP001062.2, AP001062.3, AP001094.1, AP001099.1, AP001107.3, AP001107.5, AP001107.6, AP001160.2, AP001160.3, AP001178.1, AP001189.5, AP001266.2, AP001267.1, AP001267.4, AP001269.4, AP001363.2, AP001412.1, AP001432.1,
AP001437.1, AP001453.1, AP001476.1, AP001476.2, AP001505.1, AP001619.1, AP001893.3, AP002433.1, AP002439.1, AP002478.2, AP002770.1, AP002807.1, AP002815.1, AP002856.3, AP003064.2, AP003068.1, AP003119.3, AP003354.2, AP003392.4, AP003419.2, AP003419.3, AP003550.1, AP003559.1, AP003680.1, AP003900.1,
AP004609.3, AP005131.3, AP005137.2, AP005264.1, AP005264.4, AP005329.3, AP005901.2, AP006287.2, AP006587.1, AP006621.1, AP1AR, AP1B1, AP1G1, AP1G2, AP1M1, AP1S1, AP1S2, AP1S3, AP2A1, AP2A2, AP2B1, AP2M1, AP2S1, AP3B1, AP3B2,
AP3D1, AP3M1, AP3M2, AP3S1, AP3S2, AP4B1, AP4E1, AP4M1, AP4S1, AP5M1, AP5S1, AP5Z1, APAF1, APBA1, APBA3, APBB1IP, APBB2, APBB3, APC, APC2, APCDD1, APCDD1L-DT, APEH, APEX1, APEX2,
APH1A, APH1B, API5, APIP, APLF, APLP1, APLP2, APMAP, APOB, APOBEC3A, APOBEC3B, APOBEC3G, APOBR, APOC2, APOE, APOL1, APOL2, APOL3, APOL5, APOL6, APOLD1, APOLTP, APOM, APOO, APOOL,
APP, APP-DT, APPBP2, APPL1, APPL2, APRT, APTR, APTX, AQP1, AQP11, AQP3, AQP4, AQP7, AQP9, AQR, AR, ARAF, ARAP1, ARAP2, ARAP2-AS1, ARAP3, ARB2A, ARC, ARCN1, AREG,
AREL1, ARF1, ARF3, ARF4, ARF5, ARF6, ARFGAP1, ARFGAP2, ARFGAP3, ARFGEF1, ARFGEF1-DT, ARFGEF2, ARFGEF3, ARFIP1, ARFIP2, ARFRP1, ARG2, ARGLU1, ARHGAP1, ARHGAP10, ARHGAP11A, ARHGAP11B-DT, ARHGAP12, ARHGAP15, ARHGAP17,
ARHGAP18, ARHGAP19, ARHGAP19-SLIT1, ARHGAP20, ARHGAP21, ARHGAP22, ARHGAP23, ARHGAP24, ARHGAP25, ARHGAP26, ARHGAP27, ARHGAP28, ARHGAP29, ARHGAP29-AS1, ARHGAP30, ARHGAP31-AS1, ARHGAP32, ARHGAP33, ARHGAP35, ARHGAP36, ARHGAP39, ARHGAP4, ARHGAP40, ARHGAP42, ARHGAP42P3,
ARHGAP44, ARHGAP45, ARHGAP5, ARHGAP6, ARHGAP8, ARHGAP9, ARHGDIA, ARHGEF1, ARHGEF10, ARHGEF10L, ARHGEF11, ARHGEF12, ARHGEF16, ARHGEF17, ARHGEF18, ARHGEF19, ARHGEF2, ARHGEF2-AS1, ARHGEF2-AS2, ARHGEF25, ARHGEF26, ARHGEF26-AS1, ARHGEF28, ARHGEF3, ARHGEF37,
ARHGEF39, ARHGEF4, ARHGEF4-AS1, ARHGEF40, ARHGEF6, ARHGEF7, ARHGEF7-AS2, ARHGEF9, ARID1A, ARID1B, ARID2, ARID3A, ARID3B, ARID3C, ARID4A, ARID4B, ARID5A, ARID5B, ARIH1, ARIH2, ARIH2OS, ARK2N, ARL1, ARL10, ARL11,
ARL13B, ARL14EP, ARL14EPL, ARL15, ARL16, ARL17A, ARL17B, ARL2, ARL2-SNX15, ARL2BP, ARL3, ARL4A, ARL4C, ARL5A, ARL5B, ARL6, ARL6IP1, ARL6IP4, ARL6IP5, ARL6IP6, ARL8A, ARL8B, ARL8BP1, ARMC1, ARMC10,
ARMC2, ARMC3, ARMC5, ARMC6, ARMC8, ARMC9, ARMCX1, ARMCX3, ARMCX4, ARMH1, ARMH3, ARMH4, ARNT, ARNT2, ARNT2-DT, ARPC1A, ARPC1B, ARPC2, ARPC4, ARPC4-TTLL3, ARPC5, ARPC5L, ARPIN, ARPIN-AP3S2, ARPP19,
ARPP21, ARRB1, ARRB2, ARRDC1, ARRDC1-AS1, ARRDC2, ARRDC3, ARRDC3-AS1, ARRDC4, ARSA, ARSB, ARSD, ARSG, ARSI, ARSK, ARTN, ARV1, ARVCF, ARX, AS3MT, ASAH1, ASAH2B, ASAP1, ASAP2, ASAP3,
ASB10, ASB16-AS1, ASB18, ASB2, ASB6, ASB7, ASB8, ASCC1, ASCC2, ASCC3, ASCL2, ASCL5, ASF1B, ASGR1, ASH1L, ASH2L, ASIC1, ASIC2, ASIC3, ASIC4, ASL, ASNS, ASNSD1, ASPA, ASPDH,
ASPG, ASPH, ASPHD1, ASPHD2, ASPNAT, ASPSCR1, ASRGL1, ASS1, ASTE1, ASTILCS, ASTL, ASTN1, ASTN2, ASXL1, ASXL2, ASXL3, ASZ1, ATAD2, ATAD2B, ATAD3A, ATAD3B, ATAD5, ATAT1, ATCAY, ATE1,
ATF1, ATF2, ATF3, ATF4, ATF5, ATF6, ATF6-DT, ATF6B, ATF7, ATF7-NPFF, ATF7IP, ATF7IP2, ATG10, ATG101, ATG12, ATG13, ATG14, ATG16L1, ATG16L2, ATG2A, ATG3, ATG4A, ATG4B, ATG4C, ATG4D,
ATG7, ATG9A, ATG9B, ATIC, ATL1, ATL2, ATL3, ATM, ATMIN, ATMINP1, ATN1, ATOH8, ATOSA, ATOSB, ATOX1, ATP10A, ATP10D, ATP11A, ATP11A-AS1, ATP11B, ATP11C, ATP12A, ATP13A1, ATP13A2, ATP13A3,
ATP13A4, ATP1A1, ATP1A1-AS1, ATP1A3, ATP1A4, ATP1B1, ATP1B2, ATP1B3, ATP23, ATP2A1, ATP2A1-AS1, ATP2A2, ATP2A3, ATP2B1, ATP2B1-AS1, ATP2B2, ATP2B3, ATP2B4, ATP2C1, ATP2C2, ATP4A, ATP4B, ATP5F1A, ATP5F1B, ATP5F1C,
ATP5F1D, ATP5F1E, ATP5IF1, ATP5MC1, ATP5MC2, ATP5MC3, ATP5ME, ATP5MF, ATP5MF-PTCD1, ATP5MG, ATP5MJ, ATP5MK, ATP5PB, ATP5PD, ATP5PF, ATP5PO, ATP6AP1, ATP6AP1-DT, ATP6AP2, ATP6V0A1, ATP6V0A2, ATP6V0A4, ATP6V0B, ATP6V0C, ATP6V0CP3,
ATP6V0D1, ATP6V0D1-DT, ATP6V0D2, ATP6V0E1, ATP6V0E2, ATP6V0E2-AS1, ATP6V1A, ATP6V1B2, ATP6V1C1, ATP6V1C2, ATP6V1D, ATP6V1E1, ATP6V1E2, ATP6V1F, ATP6V1G1, ATP6V1G2, ATP6V1G2-DDX39B, ATP6V1H, ATP7A, ATP7B, ATP8A1, ATP8A2, ATP8B1-AS1, ATP8B2, ATP8B3,
ATP8B4, ATP8B5P, ATP9A, ATP9B, ATPAF1, ATPAF2, ATPSCKMT, ATR, ATRAID, ATRN, ATRNL1, ATRX, ATXN1, ATXN10, ATXN1L, ATXN2, ATXN2-AS, ATXN2L, ATXN3, ATXN7, ATXN7L1, ATXN7L2, ATXN7L3, ATXN8OS, AUH,
AUNIP, AUP1, AURKA, AURKAIP1, AURKBP1, AUTS2, AVEN, AVIL, AVL9, AVP, AVPI1, AVPR1A, AVPR1B, AVPR1B-DT, AVPR2, AXDND1, AXIN1, AXIN2, AXL, AZI2, AZIN1, AZIN2, AZU1, B2M, B3GALNT1,
B3GALNT2, B3GALT4, B3GALT5, B3GALT5-AS1, B3GALT6, B3GALT9, B3GAT1, B3GAT2, B3GAT3, B3GNT2, B3GNT4, B3GNT5, B3GNT7, B3GNT8, B4GALNT1, B4GALNT2, B4GALNT4, B4GALT1, B4GALT1-AS1, B4GALT2, B4GALT3, B4GALT4, B4GALT5, B4GALT6, B4GALT7,
B4GAT1, B4GAT1-DT, B9D1, B9D2, BAALC, BABAM1, BABAM2, BACC1, BACE1, BACE2, BACH2, BAD, BAG1, BAG3, BAG4, BAG5, BAG6, BAHCC1, BAHD1, BAIAP2, BAIAP2-DT, BAIAP2L1, BAIAP2L2, BAIAP3, BAK1,
BANF1, BANK1, BANP, BAP1, BARD1, BARHL1, BARHL2, BARX1, BARX1-DT, BARX2, BASP1, BASP1-AS1, BATF2, BATF3, BAX, BAZ1A, BAZ1A-AS1, BAZ1B, BAZ2A, BAZ2B, BAZ2B-AS1, BBC3, BBIP1, BBLN, BBLNP1,
BBOF1, BBS1, BBS10, BBS12, BBS2, BBS4, BBS5, BBS7, BBS7-DT, BBS9, BBX, BCAM, BCAN, BCAN-AS2, BCAP29, BCAP31, BCAR1, BCAR1P1, BCAR3, BCAS2, BCAS3, BCAS4, BCAT1, BCAT2, BCCIP,
BCDIN3D, BCDIN3D-AS1, BCKDHA, BCKDHB, BCKDK, BCL10, BCL11A, BCL11B, BCL2, BCL2A1, BCL2L1, BCL2L10, BCL2L11, BCL2L12, BCL2L13, BCL2L14, BCL2L2, BCL2L2-PABPN1, BCL3, BCL6, BCL6B, BCL7A, BCL7B, BCL7C, BCL9,
BCL9L, BCLAF1, BCOR, BCORL1, BCR, BCRP2, BCRP8, BCS1L, BCYRN1, BDH1, BDH2, BDKRB1, BDNF, BDNF-AS, BDP1, BEAN1, BECN1, BECN2, BEGAIN, BEND3, BEND5, BEND6, BEND7, BEST1, BET1,
BET1L, BEX2, BEX3, BEX4, BEX5, BFAR, BFSP1, BFSP2, BGN, BHLHA15, BHLHE22-AS1, BHLHE40, BHLHE41, BHMT, BHMT2, BICC1, BICD1, BICD2, BICDL1, BICDL2, BICRA, BICRA-AS2, BICRAL, BID, BIK
